# epidermolysis bullosa

Organism: Homo sapiens
Source: DISEASES (Jensen lab), knowledge channel; confidence from 1 to 5

A vesiculobullous skin disease that is characterized by formation of blisters with only minor skin trauma, which can cause widespread wounds, dehydration, electrolyte abnormalities, and severe infection, frequently develops_from mutations in connective tissue elements, including genes encoding keratin, collagen, and laminin.

Genes annotated directly: confidence 5, MedlinePlus | confidence 4, UniProtKB-KW (10):
ITGA6, COL17A1, KRT14, PLEC, COL7A1, LAMA3, LAMB3, KRT5, LAMC2, ITGB4

Genes annotated directly: confidence 4, UniProtKB-KW (6):
ITGA3, KLHL24, EXPH5, CD151, DSP, DST

Further genes annotated to more specific terms (1):
FERMT1

Identifier: DOID:2730
Synonyms: acantholysis bullosa
Parent terms: is a vesiculobullous skin disease; is a Skin Abnormalities; is a Genetic Skin Diseases
Child terms with annotated genes: Kindler syndrome (1); junctional epidermolysis bullosa (7); epidermolysis bullosa simplex (3); epidermolysis bullosa dystrophica (1)
